Linum usitatissimum: curated Gene Ontology annotations
Source: UniProt-GOA
Evidence codes: IDA direct assay; IMP mutant phenotype; ISS sequence or structural similarity

(+)-lariciresinol biosynthetic process (biological process, GO:1902132)
- PLR_Lu2 (Bifunctional pinoresinol-lariciresinol reductase 2): involved in, IDA PMID:20514607

(+)-lariciresinol catabolic process (biological process, GO:1902131)
- PLR_Lu2: involved in, IDA PMID:20514607

(+)-pinoresinol catabolic process (biological process, GO:1902125)
- PLR_Lu2: involved in, IDA PMID:20514607

(+)-secoisolariciresinol biosynthetic process (biological process, GO:1902135)
- PLR_Lu1 (Bifunctional pinoresinol-lariciresinol reductase 1): involved in, IDA PMID:15949826

(-)-lariciresinol biosynthetic process (biological process, GO:1902129)
- PLR_Lu1: involved in, IDA PMID:15949826

(-)-lariciresinol catabolic process (biological process, GO:1902128)
- PLR_Lu1: involved in, IDA PMID:15949826

(-)-pinoresinol catabolic process (biological process, GO:1902123)
- PLR_Lu1: involved in, IDA PMID:15949826

(-)-secoisolariciresinol biosynthetic process (biological process, GO:1902138)
- PLR_Lu2: involved in, IDA PMID:20514607

DNA catabolic process (biological process, GO:0006308)
- L (TIR domain-containing protein): involved in, IDA PMID:35597242; involved in, IMP PMID:35597242

NAD+ catabolic process (biological process, GO:0019677)
- L6 (Disease resistance protein L6): involved in, IDA PMID:31439792
- L: involved in, IDA PMID:35597242; involved in, IMP PMID:35597242

NADP+ catabolic process (biological process, GO:0006742)
- L: involved in, IDA PMID:35597242; involved in, IMP PMID:35597242

RNA catabolic process (biological process, GO:0006401)
- L: involved in, IDA PMID:35597242; involved in, IMP PMID:35597242

cAMP biosynthetic process (biological process, GO:0006171)
- L: involved in, IDA PMID:35597242; involved in, IMP PMID:35597242

cGMP biosynthetic process (biological process, GO:0006182)
- L: involved in, IDA PMID:35597242; involved in, IMP PMID:35597242

defense response (biological process, GO:0006952)
- L: involved in, IMP PMID:35597242

induction of programmed cell death (biological process, GO:0012502)
- L: involved in, IDA PMID:35597242; involved in, IMP PMID:35597242

lignan biosynthetic process (biological process, GO:0009807)
- PLR_Lu2: involved in, IDA PMID:20514607
- PLR_Lu1: involved in, IDA PMID:15949826

positive regulation of programmed cell death (biological process, GO:0043068)
- L6: involved in, IDA PMID:31439792

signal transduction (biological process, GO:0007165)
- L: involved in, IMP PMID:35597242

NAD+ nucleosidase activity (molecular function, GO:0003953)
- L6: enables, IDA PMID:31439792

NADP+ nucleosidase activity (molecular function, GO:0050135)
- L6: enables, IDA PMID:31439792

allene oxide synthase activity (molecular function, GO:0009978)
- CYP74A (Allene oxide synthase, chloroplastic): enables, ISS

cAMP binding (molecular function, GO:0030552)
- L: enables, IDA PMID:35597242

double-stranded DNA binding (molecular function, GO:0003690)
- L: enables, IDA PMID:35597242

double-stranded RNA binding (molecular function, GO:0003725)
- L: enables, IDA PMID:35597242

hydrolase activity (molecular function, GO:0016787)
- L: enables, IDA PMID:35597242; enables, IMP PMID:35597242

lariciresinol reductase activity (molecular function, GO:0010284)
- PLR_Lu2: enables, IDA PMID:20514607
- PLR_Lu1: enables, IDA PMID:15949826

pinoresinol reductase activity (molecular function, GO:0010283)
- PLR_Lu2: enables, IDA PMID:20514607
- PLR_Lu1: enables, IDA PMID:15949826
